USF1 (upstream transcription factor 1) (part 2 of 7)
Homo sapiens, GTRD 20.06

Method: at least one ChIP-seq meta-cluster of the factor in the promoter, -1000 to +100 bp from the transcription start site

Bound genes, continued:
C19orf44, C19orf47, C19orf48P, C19orf53, C19orf73, C19orf81, C1D, C1GALT1, C1GALT1C1, C1GALT1C1L, C1orf105, C1orf122, C1orf159, C1orf167, C1orf174, C1orf185, C1orf198, C1orf21, C1orf21-DT, C1orf216, C1orf220, C1orf35, C1orf50, C1orf52, C1orf53,
C1orf54, C1orf56, C1orf74, C1QA, C1QBP, C1QL1, C1QL3, C1QL4, C1QTNF1, C1QTNF1-AS1, C1QTNF12, C1QTNF2, C1QTNF6, C1R, C1RL, C1RL-AS1, C1S, C2, C20orf141, C20orf202, C20orf203, C20orf204, C20orf96, C21orf58, C21orf91,
C22orf23, C22orf39, C22orf46P, C2CD2, C2CD2L, C2CD3, C2CD4A, C2CD5, C2orf15, C2orf42, C2orf48, C2orf68, C2orf69, C2orf72, C2orf76, C2orf78, C2orf92, C3orf18, C3orf38, C3orf52, C3orf62, C3orf70, C3orf80, C3orf86P, C3P1,
C4orf33, C4orf36, C4orf46, C5AR1, C5AR2, C5orf15, C5orf22, C5orf24, C5orf34, C5orf47, C5orf63, C6orf120, C6orf136, C6orf141, C6orf47, C6orf52, C6orf62, C6orf89, C7orf25, C7orf33, C7orf57, C8G, C8orf33, C8orf44, C8orf48,
C8orf58, C8orf74, C8orf76, C8orf82, C8orf88, C9, C9orf163, C9orf40, C9orf43, C9orf72, C9orf78, C9orf85, CA11, CA12, CA13, CA14, CA2, CA3, CA5B, CA5BP1, CA8, CAAP1, CAB39, CAB39L, CABIN1,
CABLES1, CABLES2, CABP1, CABP1-DT, CACFD1, CACNA1A, CACNA1B, CACNA1D, CACNA1E, CACNA1G-AS1, CACNA1H, CACNA1I, CACNA2D2, CACNA2D4, CACNB1, CACNB3, CACNB4, CACNG2, CACNG7, CACTIN, CACTIN-AS1, CACUL1, CACYBP, CAD, CADM1,
CADM3, CADM4, CADPS, CADPS2, CAGE1, CALB1, CALB2, CALCA, CALCB, CALCOCO1, CALCOCO2, CALCRL, CALD1, CALHM1, CALHM2, CALHM6, CALM1, CALM2, CALM3, CALML4, CALR, CALR3, CALU, CAMK1, CAMK1D,
CAMK2A, CAMK2B, CAMK2D, CAMK2G, CAMK2N1, CAMK2N2, CAMKK1, CAMKK2, CAMKMT, CAMLG, CAMSAP1, CAMSAP2, CAMTA1, CAMTA2, CAND1, CAND2, CANT1, CANX, CAP1, CAP1P2, CAP2, CAPG, CAPN1, CAPN1-AS1, CAPN10,
CAPN10-DT, CAPN11, CAPN12, CAPN14, CAPN15, CAPN2, CAPN3, CAPN5, CAPN7, CAPNS1, CAPRIN1, CAPRIN2, CAPS2, CAPZA1, CAPZA2, CAPZB, CARD10, CARD14, CARD19, CARD8, CARD8-AS1, CARD9, CARF, CARHSP1, CARHSP1-DT,
CARM1, CARMIL1, CARMIL2, CARMIL2P1, CARMIL3, CARNMT1, CARS1, CARS2, CARTPT, CASC11, CASC18, CASC2, CASC3, CASD1, CASK, CASKIN1, CASKIN2, CASP2, CASP3, CASP4, CASP6, CASP7, CASP8, CASP8AP2, CASP9,
CASS4, CAST, CASTOR1, CASTOR2, CASTOR3P, CASZ1, CAT, CATIP, CATIP-AS1, CATSPER1, CATSPER2P1, CATSPERB, CATSPERD, CATSPERE, CATSPERG, CAV1, CAV2, CAV2-DT, CAVIN1, CAVIN2, CBARP, CBFA2T2, CBFA2T3, CBFB, CBL,
CBLB, CBLC, CBLL1, CBLL1-AS1, CBLN1, CBLN2, CBLN3, CBR1, CBR3-AS1, CBR4, CBS, CBX1, CBX2, CBX3, CBX3P2, CBX4, CBX5, CBX6, CBX7, CBX8, CBY1, CC2D1A, CC2D1B, CC2D2B, CCAR1,
CCAR2, CCBE1, CCDC102A, CCDC102B, CCDC106, CCDC107, CCDC110, CCDC112, CCDC117, CCDC12, CCDC120, CCDC121, CCDC124, CCDC125, CCDC126, CCDC127, CCDC13, CCDC134, CCDC136, CCDC137, CCDC138, CCDC14, CCDC142, CCDC144A, CCDC144CP,
CCDC146, CCDC148, CCDC15, CCDC150, CCDC152, CCDC154, CCDC157, CCDC159, CCDC162P, CCDC163, CCDC167, CCDC169, CCDC169-SOHLH2, CCDC171, CCDC174, CCDC175, CCDC177, CCDC178, CCDC18, CCDC180, CCDC183, CCDC184, CCDC186, CCDC191, CCDC192,
CCDC194, CCDC22, CCDC24, CCDC25, CCDC28A, CCDC28A-AS1, CCDC28B, CCDC3, CCDC30, CCDC32, CCDC33, CCDC33-AS1, CCDC34, CCDC38, CCDC39-AS1, CCDC40, CCDC42, CCDC43, CCDC47, CCDC51, CCDC57, CCDC59, CCDC6, CCDC60, CCDC61,
CCDC62, CCDC63, CCDC66, CCDC68, CCDC69, CCDC7, CCDC71, CCDC71L, CCDC77, CCDC78, CCDC80, CCDC81, CCDC82, CCDC83, CCDC85A, CCDC85C, CCDC86, CCDC86P2, CCDC87, CCDC88A, CCDC88B, CCDC88C, CCDC88C-DT, CCDC9, CCDC90B,
CCDC91, CCDC92, CCDC92B, CCDC93, CCDC97, CCDC9B, CCER2, CCHCR1, CCK, CCKBR, CCL13, CCL15, CCL16, CCL20, CCL22, CCL27, CCL3-AS1, CCL3L3, CCM2, CCM2L, CCN1, CCN3, CCN5, CCN6, CCNA1,
CCNA2, CCNB1, CCNB1IP1, CCNB2, CCNB2P1, CCNB3, CCNC, CCND1, CCND2, CCND3, CCNDBP1, CCNE1, CCNE2, CCNF, CCNG1, CCNG2, CCNH, CCNI, CCNI2, CCNJ, CCNJL, CCNK, CCNL1, CCNL2, CCNO,
CCNO-DT, CCNT1, CCNT2, CCNY, CCNYL1, CCNYL2, CCNYL7, CCP110, CCPG1, CCR1, CCR10, CCR4, CCR5AS, CCR9, CCRL2, CCS, CCSAP, CCSER2, CCT2, CCT3, CCT4, CCT5, CCT6A, CCT6B, CCT6P1,
CCT6P3, CCT7, CCT7P1, CCT8, CCT8P1, CCZ1, CCZ1B, CCZ1P1, CD101-AS1, CD109, CD151, CD164, CD164L2, CD19, CD200, CD22, CD24, CD247, CD27-AS1, CD274, CD276, CD28, CD2AP, CD2BP2, CD300C,
CD300LG, CD302, CD320, CD33, CD37, CD40, CD44, CD44-DT, CD46, CD46P1, CD47, CD55, CD58, CD59, CD6, CD63, CD63-AS1, CD68, CD7, CD70, CD72, CD79A, CD79B, CD80, CD81,
CD81-AS1, CD82, CD83, CD83P1, CD86, CD8A, CD9, CD99, CD99L2, CDADC1, CDAN1, CDC123, CDC14A, CDC14B, CDC16, CDC20, CDC20-DT, CDC23, CDC25A, CDC25B, CDC25C, CDC26, CDC27, CDC34, CDC37,
CDC37L1, CDC37L1-DT, CDC40, CDC42, CDC42BPA, CDC42BPB, CDC42EP2, CDC42EP3, CDC42EP4, CDC42SE1, CDC42SE2, CDC45, CDC50A, CDC5L, CDC6, CDC7, CDC73, CDCA2, CDCA3, CDCA4, CDCA4P1, CDCA5, CDCA7, CDCA7L, CDCA8,
CDCP2, CDH1, CDH13-AS2, CDH15, CDH17, CDH22, CDH23, CDH24, CDH26, CDH3, CDH5, CDH6, CDHR1, CDHR2, CDHR3, CDIN1, CDIP1, CDIPT, CDIPTOSP, CDK1, CDK10, CDK11A, CDK11B, CDK12, CDK13,
CDK14, CDK15, CDK16, CDK17, CDK18, CDK19, CDK2, CDK20, CDK2AP1, CDK2AP2, CDK3, CDK4, CDK5, CDK5R1, CDK5R2, CDK5RAP1, CDK5RAP2, CDK5RAP3, CDK6, CDK6-AS1, CDK7, CDK8, CDK9, CDKAL1, CDKL1,
CDKL2, CDKL3, CDKL5, CDKN1A, CDKN1B, CDKN1C, CDKN2A, CDKN2AIP, CDKN2B, CDKN2B-AS1, CDKN2C, CDKN2D, CDKN3, CDNF, CDON, CDPF1, CDR2, CDR2-DT, CDR2L, CDS1, CDS2, CDSN, CDT1, CDV3, CDYL2,
CEACAM1, CEACAM16-AS1, CEACAM19, CEACAM5, CEACAM6, CEACAM7, CEBPA, CEBPA-DT, CEBPB, CEBPB-AS1, CEBPD, CEBPG, CEBPZ, CEBPZOS, CECR2, CEL, CELA2B, CELF1, CELF2, CELF3, CELF5, CELF6, CELSR1, CELSR2, CELSR3,
CEMIP, CEMIP2, CEMP1, CENATAC, CEND1, CENPA, CENPB, CENPBD1P, CENPC, CENPE, CENPF, CENPH, CENPI, CENPK, CENPL, CENPM, CENPN, CENPO, CENPP, CENPQ, CENPS, CENPS-CORT, CENPT, CENPU, CENPV,
CENPW, CENPX, CEP104, CEP112, CEP120, CEP126, CEP128, CEP131, CEP135, CEP15, CEP152, CEP162, CEP164, CEP170, CEP19, CEP192, CEP192P1, CEP20, CEP250, CEP290, CEP295, CEP350, CEP41, CEP43, CEP44,
CEP55, CEP57, CEP57L1, CEP63, CEP68, CEP70, CEP72, CEP76, CEP78, CEP83, CEP83-DT, CEP85, CEP85L, CEP89, CEP95, CEP97, CEPT1, CERCAM, CERKL, CEROX1, CERS1, CERS2, CERS4, CERS5, CERS6,
CERT1, CES1, CES2, CES3, CETN2, CETN3, CETN3-AS1, CFAP100, CFAP100-DT, CFAP119, CFAP144, CFAP161, CFAP184, CFAP20, CFAP206, CFAP20DC, CFAP210, CFAP221, CFAP251, CFAP263, CFAP276, CFAP298, CFAP298-TCP10L, CFAP299, CFAP36,
CFAP410, CFAP418, CFAP418-AS1, CFAP43, CFAP45, CFAP52, CFAP53, CFAP54, CFAP57, CFAP58, CFAP58-DT, CFAP61, CFAP65, CFAP68, CFAP69, CFAP70, CFAP73, CFAP74, CFAP77, CFAP91, CFAP92, CFAP95, CFAP95-DT, CFAP96, CFAP97,
CFAP97D2, CFAP99, CFB, CFDP1, CFI, CFL1, CFL1P1, CFL2, CFLAR, CFLAR-AS1, CFTR, CGAS, CGB1, CGB2, CGB7, CGGBP1, CGN, CGNL1, CGREF1, CGRRF1, CHAC1, CHAC2, CHAF1A, CHAF1B, CHAMP1,
CHCHD1, CHCHD10, CHCHD2, CHCHD2P1, CHCHD3, CHCHD4, CHCHD5, CHCHD6, CHCHD7, CHCT1, CHD1, CHD1L, CHD2, CHD3, CHD4, CHD5, CHD6, CHD7, CHD8, CHD9, CHDH, CHEK1, CHEK2, CHERP, CHFR,
CHGA, CHGB, CHI3L2, CHIC1, CHIC2, CHID1, CHILL1, CHIT1, CHKA, CHKB, CHKB-CPT1B, CHKB-DT, CHL1, CHLSN, CHM, CHML, CHMP1A, CHMP1B, CHMP1B2P, CHMP2A, CHMP2B, CHMP3, CHMP4A, CHMP4B, CHMP4C,
CHMP5, CHMP6, CHMP7, CHN1, CHN2, CHORDC1, CHP1, CHP2, CHPF, CHPF2, CHPT1, CHRAC1, CHRDL1, CHRM1, CHRM1-AS1, CHRM3, CHRNA4, CHRNA5, CHRNA7, CHRNB1, CHRNB2, CHRNE, CHST10, CHST11, CHST12,
CHST13, CHST8, CHST9, CHSY1, CHTF18, CHTF8, CHTOP, CHUK, CHURC1, CHURC1-FNTB, CIAO1, CIAO2A, CIAO2B, CIAO3, CIAPIN1, CIART, CIB1, CIB2, CIBAR1, CIBAR1-DT, CIC, CICP12, CIDEA, CIDEB, CIDEC,
CIDECP1, CIITA, CILK1, CILP, CILP2, CIMAP3, CIMIP2C, CIMIP5, CIMIP6, CINP, CIP2A, CIPC, CIRBP, CIRSR, CISD1, CISD2, CISD3, CISH, CISTR, CIT, CITED1, CITED2, CITED4, CIZ1, CKAP2,
CKAP2-DT, CKAP2L, CKAP5, CKB, CKLF, CKLF-CMTM1, CKM, CKMT2, CKMT2-AS1, CKS1B, CKS2, CLASP1, CLASP2, CLASRP, CLBA1, CLCC1, CLCF1, CLCN2, CLCN3, CLCN4, CLCN5, CLCN6, CLCN7, CLDN1, CLDN12,
CLDN14, CLDN14-AS1, CLDN16, CLDN19, CLDN23, CLDN3, CLDN4, CLDN6, CLDN7, CLDND1, CLDND1-AS1, CLEC16A, CLEC18C, CLEC2D, CLEC2L, CLEC3B, CLEC4GP1, CLEC4M, CLEC4OP, CLEC5A, CLGN, CLHC1, CLIC1, CLIC4, CLINT1,
CLIP1, CLIP2, CLIP4, CLK1, CLK2, CLK3, CLK4, CLMB, CLMN, CLMP, CLN3, CLN5, CLN6, CLN8, CLN8-AS1, CLNK, CLNS1A, CLOCK, CLP1, CLPB, CLPP, CLPSL2, CLPTM1, CLPTM1L, CLPX,
CLSPN, CLSTN1, CLSTN2, CLSTN3, CLTA, CLTB, CLTC, CLTCL1, CLTRN, CLU, CLUH, CLUHP3, CLUL1, CLVS1, CLXN, CLYBL, CMAHP, CMAS, CMBL, CMC1, CMC2, CMC4, CMIP, CMPK1, CMPK2,
CMTM2, CMTM3, CMTM4, CMTM6, CMTM7, CMTR1, CMTR2, CNBD2, CNBP, CNDP1, CNDP2, CNEP1R1, CNGA1, CNGA3, CNGA4, CNGB1, CNIH1, CNIH2, CNIH3, CNIH4, CNKSR1, CNKSR3, CNMD, CNN1, CNN2,
CNN3, CNNM2, CNNM3, CNNM4, CNOT1, CNOT10, CNOT11, CNOT12, CNOT2, CNOT4, CNOT6, CNOT6L, CNOT7, CNOT8, CNOT9, CNP, CNPPD1, CNPY1, CNPY2, CNPY3, CNPY4, CNR1, CNRIP1, CNST, CNTD1,
CNTFR, CNTFR-AS1, CNTLN, CNTN2, CNTNAP1, CNTNAP2, CNTNAP5, CNTNAP5-DT, CNTRL, CNTROB, COA1, COA3, COA4, COA5, COA6, COA6-AS1, COA7, COA8, COASY, COBL, COBLL1, COCH, COG1, COG2, COG3,
COG4, COG5, COG6, COG7, COG8, COIL, COL12A1, COL13A1, COL14A1, COL16A1, COL17A1, COL18A1, COL19A1, COL1A1, COL20A1, COL23A1, COL27A1, COL4A1, COL4A2, COL5A3, COL6A1, COL6A2, COL6A4P1, COL7A1, COL8A2,
COL9A2, COL9A3, COLCA1, COLEC11, COLGALT1, COLQ, COMMD1, COMMD10, COMMD2, COMMD3, COMMD3-BMI1, COMMD4, COMMD5, COMMD6, COMMD7, COMMD8, COMMD9, COMP, COMT, COMTD1, COP1, COPA, COPB1, COPB2, COPB2-DT,
COPE, COPG1, COPG2, COPRS, COPS2, COPS3, COPS4, COPS5, COPS5P2, COPS6, COPS7A, COPS7B, COPS8, COPS8-DT, COPS9, COPZ1, COPZ2, COQ10A, COQ10B, COQ2, COQ3, COQ4, COQ5, COQ6, COQ7,
COQ7-DT, COQ8A, COQ8B, COQ9, CORO1A, CORO1B, CORO1C, CORO2A, CORO2B, CORO6, CORO7, CORO7-PAM16, COTL1, COX10, COX10-DT, COX11, COX14, COX15, COX16, COX17, COX18, COX19, COX20, COX4I1, COX5A,
COX5B, COX6A1, COX6B1, COX6B1P6, COX6B2, COX6C, COX6CP7, COX7A2, COX7A2L, COX7C, COX8A, COXFA4, COXFA4L2, COXFA4L3, CP, CPAMD8, CPAP, CPB2-AS1, CPD, CPE, CPEB1, CPEB1-AS1, CPEB2, CPEB2-DT, CPEB3,
CPEB4, CPED1, CPLANE1, CPLANE2, CPLX1, CPLX2, CPLX3, CPM, CPN2, CPNE1, CPNE2, CPNE3, CPNE4, CPNE5, CPNE7, CPNE8, CPOX, CPPED1, CPQ, CPS1, CPSF1, CPSF1P1, CPSF2, CPSF3, CPSF4,
CPSF6, CPSF7, CPT1A, CPT1B, CPT1C, CPT2, CPTP, CPVL, CR1, CR1L, CR2, CR559946.1, CRABP2, CRACD, CRACDL, CRACR2A, CRACR2B, CRADD, CRADD-AS1, CRAMP1, CRAT, CRB2, CRB3, CRBN, CRCP,
CREB1, CREB3, CREB3L1, CREB3L2, CREB3L3, CREB3L4, CREB5, CREBBP, CREBL2, CREBRF, CREBZF, CRELD1, CRELD2, CREM, CRHR1, CRHR2, CRIM1, CRIM1-DT, CRIP1, CRIP2, CRIP3, CRIPT, CRISP2, CRISPLD1, CRISPLD2,
CRK, CRKL, CRLF1, CRLF3, CRLS1, CRMP1, CRNKL1, CROCC, CROCC2, CROCCP1, CROCCP2, CROCCP3, CROT, CRPPA, CRTAP, CRTC1, CRTC2, CRTC3, CRTC3-AS1, CRY1, CRY2, CRYBB2P1, CRYBG1, CRYBG2, CRYBG3,
CRYGN, CRYL1, CRYM, CRYZ, CRYZL1, CRYZL2P, CRYZL2P-SEC16B, CS, CSAD, CSAG1, CSAG4, CSDE1, CSE1L, CSE1L-DT, CSF1, CSF1R, CSF2RB, CSF3, CSGALNACT1, CSGALNACT2, CSH2, CSHL1, CSK, CSKMT, CSMD2-AS1,
CSMD3, CSNK1A1, CSNK1D, CSNK1E, CSNK1G1, CSNK1G2, CSNK1G2-AS1, CSNK1G3, CSNK2A1, CSNK2A2, CSNK2B, CSPG4P13, CSPG5, CSPP1, CSRNP1, CSRNP2, CSRNP3, CSRP1, CSRP1-AS1, CSRP2, CST3, CST5, CST7, CST9, CSTB,
CSTF1, CSTF2, CSTF2T, CSTF3, CSTF3-DT, CSTPP1, CT45A1, CT45A10, CT66, CT70, CT75, CTB-30L5.1, CTBP1, CTBP1-DT, CTBP2, CTBS, CTC1, CTCF, CTDNEP1, CTDP1, CTDP1-DT, CTDSP1, CTDSP2, CTDSPL, CTDSPL2,
CTF1, CTH, CTHRC1, CTIF, CTNNA1, CTNNA1-AS1, CTNNA2, CTNNAL1, CTNNB1, CTNNBIP1, CTNNBIP1-AS1, CTNNBL1, CTNND1, CTNS, CTPS1, CTPS2, CTR9, CTRB1, CTRC, CTSA, CTSB, CTSC, CTSD, CTSF, CTSH,
CTSL, CTSO, CTSS, CTSV, CTSZ, CTTN, CTTNBP2, CTTNBP2NL, CTU1, CTU2, CUEDC1, CUEDC2, CUL1, CUL2, CUL3, CUL4A, CUL4B, CUL5, CUL7, CUL9, CUTA, CUTALP, CUTC, CUX1, CUX2,
CWC15, CWC22, CWC25, CWC27, CWF19L1, CWF19L2, CX3CR1, CXADR, CXCL1, CXCL12, CXCL2, CXCL3, CXCL5, CXCL6, CXCL8, CXCR6, CXorf38, CXXC1, CXXC4, CXXC4-AS1, CXXC5, CYB561, CYB561A3, CYB561D1, CYB561D2,
CYB5A, CYB5B, CYB5D1, CYB5D2, CYB5R1, CYB5R3, CYB5R4, CYB5R5, CYBA, CYBC1, CYBRD1, CYC1, CYCS, CYCSP2, CYCSP5, CYFIP1, CYFIP2, CYGB, CYLD, CYP17A1, CYP17A1-AS1, CYP1A1, CYP1A2, CYP1B1, CYP1B1-AS1,
CYP20A1, CYP26A1, CYP26B1, CYP27A1, CYP27C1, CYP2AB1P, CYP2C23P, CYP2D6, CYP2E1, CYP2R1, CYP2S1, CYP2U1, CYP2W1, CYP39A1, CYP3A43, CYP3A51P, CYP46A1, CYP4B1, CYP4F11, CYP4F12, CYP4F2, CYP4F3, CYP4F36P, CYP4V2, CYP4X1,
CYP51A1, CYP51A1-AS1, CYREN, CYRIA, CYRIB, CYSRT1, CYSTM1, CYTH1, CYTH2, CYTH3, CYTH4, CYTIP, CYTOR, CZIB, CZIB-DT, D2HGDH, DAAM1, DAB1, DAB2, DAB2IP, DACH1, DACT3, DACT3-AS1, DAD1, DAG1,
DAGLA, DAGLB, DALRD3, DANCR, DAND5, DANT2, DAP, DAP3, DAPK1, DAPK2, DAPK3, DARS1, DARS1-AS1, DARS2, DAW1, DAXX, DAZAP1, DAZAP2, DBF4, DBF4B, DBH, DBI, DBIL5P, DBNDD1, DBNL,
DBP, DBR1, DBT, DCAF1, DCAF11, DCAF12, DCAF12L2, DCAF13, DCAF15, DCAF16, DCAF17, DCAF4, DCAF5, DCAF6, DCAF7, DCAF8, DCAKD, DCBLD1, DCBLD2, DCDC1, DCHS2, DCK, DCLK2, DCLRE1A, DCLRE1B,
DCLRE1C, DCP1A, DCP1B, DCP2, DCPH1, DCST1-AS1, DCSTAMP, DCTD, DCTN1, DCTN2, DCTN3, DCTN4, DCTN5, DCTN6, DCTN6-DT, DCTPP1, DCUN1D1, DCUN1D2, DCUN1D3, DCUN1D4, DCUN1D5, DCXR, DCXR-DT, DDA1, DDAH2,
DDB1, DDB2, DDC, DDC-AS1, DDHD1, DDHD1-DT, DDHD2, DDI2, DDIAS, DDIT3, DDIT4, DDIT4-AS1, DDN, DDOST, DDR1, DDR2, DDRGK1, DDX1, DDX10, DDX11, DDX11-AS1, DDX11L10, DDX11L2, DDX11L5, DDX17,
DDX18, DDX19A, DDX19A-DT, DDX19B, DDX20, DDX21, DDX23, DDX24, DDX25, DDX27, DDX28, DDX31, DDX39A, DDX39B, DDX39B-AS1, DDX39BP2, DDX3X, DDX3Y, DDX41, DDX42, DDX43, DDX46, DDX47, DDX49, DDX5,
DDX50, DDX51, DDX52, DDX54, DDX55, DDX56, DDX59, DDX59-AS1, DDX6, DDX60L, DEAF1, DECR1, DECR2, DEDD, DEDD2, DEF6, DEF8, DEFB1, DEGS1, DEGS2, DEK, DELE1, DELEC1, DEMA1, DENND10,
DENND11, DENND1A, DENND1B, DENND1C, DENND2B, DENND2C, DENND2D, DENND3, DENND3-AS1, DENND4A, DENND4B, DENND4C, DENND5A, DENND5B, DENND5B-AS1, DENND6A, DENND6A-DT, DENND6B, DENR, DEPDC1, DEPDC1B, DEPDC4, DEPDC5, DEPDC7, DEPP1,
DEPTOR, DERL1, DERL2, DERL3, DES, DESI1, DESI2, DET1, DEUP1, DEXI, DFFA, DFFB, DGAT1, DGAT2, DGAT2-DT, DGCR2, DGCR6L, DGCR8, DGKA, DGKD, DGKE, DGKG, DGKH, DGKI, DGKK,
DGKQ, DGKZ, DGLUCY, DGUOK, DGUOK-AS1, DHCR24, DHCR7, DHCR7-DT, DHDDS, DHDH, DHFR, DHFR2, DHH-AS1, DHODH, DHPS, DHRS1, DHRS11, DHRS12, DHRS13, DHRS2, DHRS3, DHRS4, DHRS4-AS1, DHRS4L1, DHRS4L2,
DHRS7, DHRS7B, DHRS9, DHTKD1, DHX15, DHX16, DHX29, DHX30, DHX32, DHX33, DHX34, DHX35, DHX36, DHX37, DHX38, DHX40, DHX57, DHX58, DHX8, DHX9, DIABLO, DIAPH1, DIAPH1-AS1, DIAPH2, DIAPH3,
DICER1, DICER1-AS1, DIDO1, DIMT1, DIO1, DIO2, DIO2-AS1, DIP2A, DIP2B, DIP2C, DIPK1A, DIPK1B, DIPK2A, DIRAS1, DIRAS2, DIRC3, DIS3, DIS3L, DIS3L-AS1, DIS3L2, DISC1, DISP2, DISP3, DIXDC1, DKC1,
DKK1, DKK2, DKKL1, DLAT, DLC1, DLD, DLEC1, DLEU2, DLG1, DLG1-AS1, DLG2, DLG3, DLG4, DLG5, DLGAP1, DLGAP1-AS6, DLGAP2, DLGAP3, DLGAP4, DLGAP4-AS1, DLGAP5, DLK2, DLL1, DLL3, DLL4,
DLST, DLX1, DLX2, DLX2-DT, DLX4, DLX6, DMAC2, DMAC2L, DMAP1, DMC1, DMD, DMGDH, DMKN, DMPK, DMRTA1, DMTF1, DMTF1-AS1, DMTN, DMWD, DMXL1, DMXL2, DNA2, DNAAF1, DNAAF10, DNAAF11,
DNAAF19, DNAAF2, DNAAF3, DNAAF4, DNAAF4-CCPG1, DNAAF5, DNAAF6, DNAAF8, DNAAF9, DNAH1, DNAH10, DNAH11, DNAH12, DNAH14, DNAH17, DNAH2, DNAH6, DNAH7, DNAH8, DNAH9, DNAI1, DNAI2, DNAI3, DNAI4, DNAI7,
DNAJA1, DNAJA2, DNAJA2-DT, DNAJA3, DNAJA4, DNAJA4-DT, DNAJB1, DNAJB11, DNAJB12, DNAJB13, DNAJB14, DNAJB2, DNAJB4, DNAJB5, DNAJB5-DT, DNAJB6, DNAJB9, DNAJC1, DNAJC10, DNAJC11, DNAJC12, DNAJC13, DNAJC14, DNAJC16, DNAJC17,
DNAJC18, DNAJC19, DNAJC2, DNAJC21, DNAJC24, DNAJC25, DNAJC25-GNG10, DNAJC27, DNAJC27-AS1, DNAJC28, DNAJC3, DNAJC3-DT, DNAJC30, DNAJC4, DNAJC5, DNAJC6, DNAJC7, DNAJC8, DNAJC9, DNAJC9-AS1, DNAL1, DNAL4, DNALI1, DNASE1, DNASE1L1,
DNASE1L3, DNASE2, DNER, DNHD1, DNLZ, DNM1, DNM1L, DNM2, DNM3, DNMBP, DNMT1, DNMT3A, DNMT3B, DNPEP, DNPEP-AS1, DNPH1, DNTTIP1, DNTTIP2, DOC2A, DOCK1, DOCK10, DOCK11, DOCK2, DOCK3, DOCK4,
DOCK5, DOCK6, DOCK7, DOCK7-DT, DOCK8, DOCK9, DOHH, DOK1, DOK2, DOK3, DOK4, DOK5, DOK7, DOLK, DOLPP1, DONSON, DOP1A, DOP1B, DORIP1, DOT1L, DOT1L-AS1, DPAGT1, DPCD, DPEP2, DPEP3,
DPF1, DPF2, DPF3, DPH1, DPH2, DPH3, DPH5, DPH5-DT, DPH6, DPH6-DT, DPH7, DPM1, DPM2, DPM3, DPP10, DPP3, DPP4, DPP7, DPP8, DPP9, DPY19L1, DPY19L2, DPY19L2P1, DPY19L2P2, DPY19L2P4,
DPY19L3, DPY19L3-DT, DPY19L4, DPY30, DPYD, DPYSL2, DPYSL3, DPYSL4, DPYSL5, DQX1, DR1, DRAM1, DRAM2, DRAP1, DRC1, DRC10, DRC11, DRC2, DRC3, DRC4, DRC5, DRC7, DRC8, DRC9, DRD1,
DRD2, DRD4, DRG1, DRG2, DRGX, DROSHA, DSC2, DSCAM, DSCAML1, DSCC1, DSE, DSEL, DSEL-AS1, DSG2, DSN1, DSP, DSP-AS1, DST, DSTN, DSTYK, DTD1, DTD2, DTL, DTNA, DTNB,
DTNBP1, DTWD1, DTWD2, DTX3, DTX3L, DTX4, DTYMK, DUBR, DUS1L, DUS2, DUS3L, DUS4L, DUSP1, DUSP10, DUSP11, DUSP12, DUSP13B, DUSP14, DUSP15, DUSP16, DUSP18, DUSP19, DUSP2, DUSP21, DUSP22,
DUSP23, DUSP26, DUSP28, DUSP3, DUSP4, DUSP5, DUSP6, DUSP7, DUSP8, DUT, DUT-AS1, DVL2, DXO, DYDC1, DYDC2, DYM, DYNC1H1, DYNC1I1, DYNC1I2, DYNC1LI1, DYNC1LI2, DYNC1LI2-DT, DYNC2H1, DYNC2I1, DYNC2I2,
DYNC2LI1, DYNLL1, DYNLL2, DYNLL2-DT, DYNLRB1, DYNLRB2, DYNLT1, DYNLT2, DYNLT2B, DYNLT3, DYNLT4, DYNLT5, DYRK1A, DYRK1B, DYRK2, DYRK3, DYRK3-AS1, DYRK4, DYSF, DZANK1, DZIP1, DZIP1L, DZIP3, E2F1, E2F2,
E2F3, E2F4, E2F5, E2F6, E2F7, E2F8, E4F1, EAF1, EAF2, EAPP, EARS2, EBAG9, EBF2, EBF4, EBLN3P, EBNA1BP2, EBP, EBPL, ECD, ECE1, ECE2, ECH1, ECHDC1, ECHDC2, ECHDC3,
ECI1, ECI2, ECI2-DT, ECPAS, ECRG4, ECSIT, ECT2, ECT2L, EDA2R, EDC3, EDC4, EDDM3A, EDEM1, EDEM2, EDEM3, EDF1, EDN1, EDN2, EDNRB, EDRF1, EDRF1-DT, EEA1, EED, EEF1A1, EEF1A1P23,
EEF1A1P45, EEF1A2, EEF1AKMT1, EEF1AKMT2, EEF1AKMT3, EEF1B2, EEF1D, EEF1E1, EEF1G, EEF2, EEF2K, EEF2KMT, EEFSEC, EEIG1, EEIG2, EEPD1, EFCAB10, EFCAB11, EFCAB12, EFCAB13, EFCAB14, EFCAB5, EFCAB6, EFCAB6-DT, EFCAB7,
EFEMP2, EFHB, EFHC1, EFHD1, EFHD2, EFL1, EFNA1, EFNA3, EFNA4, EFNA4-EFNA3, EFNA5, EFNB1, EFNB2, EFNB3, EFR3A, EFR3B, EFTUD2, EGFL8, EGFR-AS1, EGILA, EGLN1, EGLN2, EGLN3, EGR1, EGR2,
EGR3, EGR4, EHBP1, EHBP1-AS1, EHBP1L1, EHD1, EHD2, EHD3, EHD4, EHHADH, EHMT1, EHMT2, EI24, EID1, EID2B, EID3, EIF1, EIF1AD, EIF1AX, EIF1AY, EIF1B, EIF2A, EIF2AK1, EIF2AK2, EIF2AK3,
EIF2AK3-AS1, EIF2AK3-DT, EIF2AK4, EIF2B1, EIF2B2, EIF2B3, EIF2B4, EIF2B5, EIF2D, EIF2S1, EIF2S2, EIF2S3, EIF3A, EIF3B, EIF3D, EIF3E, EIF3F, EIF3G, EIF3H, EIF3I, EIF3J, EIF3J-DT, EIF3K, EIF3L, EIF3M,
EIF4A1, EIF4A2, EIF4A3, EIF4B, EIF4BP8, EIF4E, EIF4E2, EIF4E3, EIF4EBP1, EIF4EBP2, EIF4EBP3, EIF4ENIF1, EIF4G1, EIF4G2, EIF4G3, EIF4H, EIF5, EIF5A, EIF5A2, EIF5B, EIF6, EIPR1, ELAC1, ELAC2, ELAPOR1,
ELAPOR2, ELAVL1, ELAVL2, ELAVL3, ELAVL4, ELAVL4-AS1, ELF1, ELF2, ELF3, ELF4, ELF5, ELFN1-AS1, ELFN2, ELK1, ELK3, ELK4, ELL, ELL2, ELL3, ELMO1, ELMO2, ELMO3, ELMOD2, ELMOD3, ELN,
ELN-AS1, ELOA, ELOA-AS1, ELOB, ELOC, ELOF1, ELOVL1, ELOVL2, ELOVL2-AS1, ELOVL3, ELOVL4, ELOVL5, ELOVL6, ELOVL7, ELP1, ELP2, ELP3, ELP4, ELP5, ELP6, EMB, EMBP1, EMC1, EMC1-AS1, EMC10,
EMC2, EMC3, EMC4, EMC6, EMC7, EMC8, EMC9, EMD, EME1, EME2, EMG1, EMG1-1, EMID1, EMILIN1, EMILIN2, EML1, EML2, EML2-AS1, EML3, EML4, EML5, EML6, EMP1, EMP3, EMSY,
EMSY-DT, EMX1, EN1, EN2, EN2-DT, ENAH, ENAM, ENC1, ENDOD1, ENDOG, ENDOV, ENG, ENGASE, ENHO, ENKD1, ENKUR, ENO1, ENO1-AS1, ENO2, ENO3, ENO4, ENOPH1, ENOSF1, ENOX1, ENOX2,
ENPP1, ENPP2, ENPP3, ENPP5, ENPP7, ENSA, ENSG00000004866, ENSG00000063587, ENSG00000064489, ENSG00000100101, ENSG00000103472, ENSG00000103832, ENSG00000105793, ENSG00000105889, ENSG00000111671, ENSG00000111780, ENSG00000111850, ENSG00000115239, ENSG00000116957, ENSG00000119812, ENSG00000120341, ENSG00000120709, ENSG00000122043, ENSG00000124224, ENSG00000124593,
ENSG00000126861, ENSG00000130703, ENSG00000133961, ENSG00000137843, ENSG00000139323, ENSG00000140650, ENSG00000141858, ENSG00000141979, ENSG00000142539, ENSG00000144455, ENSG00000144785, ENSG00000145075, ENSG00000145391, ENSG00000145979, ENSG00000148362, ENSG00000149557, ENSG00000151067, ENSG00000151327, ENSG00000154874, ENSG00000156273, ENSG00000158169, ENSG00000158747, ENSG00000159216, ENSG00000159239, ENSG00000163156,
ENSG00000163602, ENSG00000164053, ENSG00000164616, ENSG00000165121, ENSG00000166272, ENSG00000166848, ENSG00000167459, ENSG00000167774, ENSG00000167807, ENSG00000168852, ENSG00000169075, ENSG00000169084, ENSG00000169093, ENSG00000170919, ENSG00000171570, ENSG00000171714, ENSG00000172014, ENSG00000173366, ENSG00000174840, ENSG00000175170, ENSG00000176124, ENSG00000176222, ENSG00000176700, ENSG00000176912, ENSG00000176933,
ENSG00000176998, ENSG00000177337, ENSG00000177418, ENSG00000177738, ENSG00000177822, ENSG00000178596, ENSG00000178636, ENSG00000178882, ENSG00000179082, ENSG00000180071, ENSG00000180385, ENSG00000180610, ENSG00000181135, ENSG00000181222, ENSG00000181741, ENSG00000182057, ENSG00000182109, ENSG00000182257, ENSG00000182621, ENSG00000182814, ENSG00000182912, ENSG00000184012, ENSG00000184068, ENSG00000184220, ENSG00000184414,
ENSG00000184523, ENSG00000185168, ENSG00000186184, ENSG00000186301, ENSG00000186369, ENSG00000186448, ENSG00000186854, ENSG00000187534, ENSG00000187695, ENSG00000187870, ENSG00000188002, ENSG00000188185, ENSG00000188223, ENSG00000188365, ENSG00000188850, ENSG00000196096, ENSG00000196205, ENSG00000196295, ENSG00000196605, ENSG00000196741, ENSG00000196826, ENSG00000196951, ENSG00000197099, ENSG00000197182, ENSG00000197445,
ENSG00000197536, ENSG00000197670, ENSG00000197912, ENSG00000197943, ENSG00000198106, ENSG00000198211, ENSG00000198454, ENSG00000198948, ENSG00000200084, ENSG00000202360, ENSG00000203307, ENSG00000203321, ENSG00000203363, ENSG00000203395, ENSG00000203441, ENSG00000203497, ENSG00000203546, ENSG00000203709, ENSG00000203761, ENSG00000203804, ENSG00000204003, ENSG00000204053, ENSG00000204055, ENSG00000204060, ENSG00000204071,
ENSG00000204110, ENSG00000204188, ENSG00000204685, ENSG00000204709, ENSG00000204791, ENSG00000204860, ENSG00000205105, ENSG00000205360, ENSG00000205361, ENSG00000205424, ENSG00000205464, ENSG00000205534, ENSG00000205622, ENSG00000205794, ENSG00000206120, ENSG00000206145, ENSG00000206417, ENSG00000206549, ENSG00000206828, ENSG00000207922, ENSG00000212127, ENSG00000212978, ENSG00000213082, ENSG00000213160, ENSG00000213172,
ENSG00000213204, ENSG00000213297, ENSG00000213300, ENSG00000213328, ENSG00000213344, ENSG00000213888, ENSG00000213904, ENSG00000213999, ENSG00000214189, ENSG00000214301, ENSG00000214347, ENSG00000214369, ENSG00000214433, ENSG00000214439, ENSG00000214559, ENSG00000214646, ENSG00000214796, ENSG00000214826, ENSG00000214900, ENSG00000214908, ENSG00000214999, ENSG00000215067, ENSG00000215146, ENSG00000215154, ENSG00000215177,
ENSG00000215237, ENSG00000215367, ENSG00000215440, ENSG00000215447, ENSG00000215464, ENSG00000215483, ENSG00000215734, ENSG00000215785, ENSG00000215790, ENSG00000215800, ENSG00000215838, ENSG00000215878, ENSG00000216331, ENSG00000216519, ENSG00000216621, ENSG00000216721, ENSG00000216775, ENSG00000216802, ENSG00000217372, ENSG00000217643, ENSG00000217801, ENSG00000217862, ENSG00000218018, ENSG00000218027, ENSG00000218173,
ENSG00000218175, ENSG00000218261, ENSG00000218586, ENSG00000218617, ENSG00000219329, ENSG00000219891, ENSG00000219993, ENSG00000220204, ENSG00000220347, ENSG00000220412, ENSG00000220804, ENSG00000220871, ENSG00000220949, ENSG00000221031, ENSG00000221990, ENSG00000223313, ENSG00000223349, ENSG00000223398, ENSG00000223419, ENSG00000223436, ENSG00000223458, ENSG00000223473, ENSG00000223475, ENSG00000223478, ENSG00000223485,
ENSG00000223508, ENSG00000223546, ENSG00000223624, ENSG00000223631, ENSG00000223635, ENSG00000223653, ENSG00000223725, ENSG00000223734, ENSG00000223745, ENSG00000223749, ENSG00000223768, ENSG00000223782, ENSG00000223797, ENSG00000223799, ENSG00000223813, ENSG00000223935, ENSG00000223946, ENSG00000224032, ENSG00000224040, ENSG00000224043, ENSG00000224063, ENSG00000224086, ENSG00000224093, ENSG00000224128, ENSG00000224157,
ENSG00000224167, ENSG00000224260, ENSG00000224277, ENSG00000224302, ENSG00000224311, ENSG00000224318, ENSG00000224321, ENSG00000224334, ENSG00000224357, ENSG00000224358, ENSG00000224361, ENSG00000224365, ENSG00000224407, ENSG00000224418, ENSG00000224441, ENSG00000224465, ENSG00000224467, ENSG00000224505, ENSG00000224565, ENSG00000224579, ENSG00000224614, ENSG00000224616, ENSG00000224647, ENSG00000224680, ENSG00000224713,
ENSG00000224760, ENSG00000224786, ENSG00000224795, ENSG00000224806, ENSG00000224807, ENSG00000224808, ENSG00000224897, ENSG00000224988, ENSG00000225046, ENSG00000225076, ENSG00000225098, ENSG00000225138, ENSG00000225173, ENSG00000225194, ENSG00000225205, ENSG00000225259, ENSG00000225398, ENSG00000225401, ENSG00000225407, ENSG00000225422, ENSG00000225442, ENSG00000225446, ENSG00000225506, ENSG00000225510, ENSG00000225511,
ENSG00000225513, ENSG00000225521, ENSG00000225650, ENSG00000225675, ENSG00000225727, ENSG00000225741, ENSG00000225742, ENSG00000225746, ENSG00000225760, ENSG00000225779, ENSG00000225806, ENSG00000225850, ENSG00000225880, ENSG00000225914, ENSG00000225960, ENSG00000225969, ENSG00000225975, ENSG00000225979, ENSG00000225981, ENSG00000226074, ENSG00000226160, ENSG00000226200, ENSG00000226212, ENSG00000226220, ENSG00000226242,
ENSG00000226261, ENSG00000226314, ENSG00000226330, ENSG00000226355, ENSG00000226356, ENSG00000226419, ENSG00000226435, ENSG00000226445, ENSG00000226465, ENSG00000226659, ENSG00000226664, ENSG00000226747, ENSG00000226756, ENSG00000226803, ENSG00000226819, ENSG00000226853, ENSG00000226856, ENSG00000226863, ENSG00000226864, ENSG00000226900, ENSG00000226912, ENSG00000226954, ENSG00000226964, ENSG00000226968, ENSG00000227014,
ENSG00000227036, ENSG00000227038, ENSG00000227110, ENSG00000227195, ENSG00000227236, ENSG00000227262, ENSG00000227295, ENSG00000227397, ENSG00000227398, ENSG00000227438, ENSG00000227482, ENSG00000227486, ENSG00000227492, ENSG00000227497, ENSG00000227508, ENSG00000227515, ENSG00000227540, ENSG00000227543, ENSG00000227671, ENSG00000227702, ENSG00000227706, ENSG00000227711, ENSG00000227775, ENSG00000227790, ENSG00000227799,
ENSG00000227882, ENSG00000227907, ENSG00000227910, ENSG00000227946, ENSG00000227953, ENSG00000227992, ENSG00000228015, ENSG00000228027, ENSG00000228043, ENSG00000228044, ENSG00000228065, ENSG00000228098, ENSG00000228144, ENSG00000228175, ENSG00000228201, ENSG00000228265, ENSG00000228274, ENSG00000228286, ENSG00000228288, ENSG00000228293, ENSG00000228323, ENSG00000228327, ENSG00000228340, ENSG00000228348, ENSG00000228350
